# nucleotide binding

Organism: Gallus gallus
Source: Gene Ontology annotations
Aspect: molecular function
Further genes annotated only to more specific terms: 984
Evidence codes: IBA biological aspect of ancestor; IEA electronic annotation; TAS traceable author statement

Binding to a nucleotide, any compound consisting of a nucleoside that is esterified with (ortho)phosphate or an oligophosphate at any hydroxyl group on the ribose or deoxyribose.

Genes annotated directly (2):
- CHD1L (chromodomain helicase DNA binding protein 1 like): enables, IBA; IEA
- CELF2 (CUGBP Elav-like family member 2): enables, TAS PMID:15226369

Genes annotated directly: enables, IEA (632):
A0A8V0X2U4, A0A8V0XGA7, A0A8V0XTZ4, A0A8V1AAU9, A0A8V1ACL2, AARS1, AARS2, AARSD1, AATK, ABCA1, ABCA12, ABCA13, ABCA2, ABCA3, ABCA4, ABCA5, ABCA7, ABCA8, ABCA9, ABCB1, ABCB10, ABCB11, ABCB1LA, ABCB5, ABCB6,
ABCB7, ABCB8, ABCB9, ABCC1, ABCC10, ABCC13, ABCC2, ABCC3, ABCC4, ABCC5, ABCC6, ABCC8, ABCC9, ABCD2, ABCD3, ABCD4, ABCE1, ABCF2, ABCF3, ABCG1, ABCG2, ABCG4, ABCG5, ABCG8, ABL1,
ABL2, ACACA, ACACB, ACVR1B, ACVR1C, ACVRL1, ADSS1, ADSS2, AKT1, AKT3, ALK, APLF, ATP10A, ATP10B, ATP10D, ATP11A, ATP11B, ATP11C, ATP12A, ATP13A1, ATP13A2, ATP13A3, ATP13A4, ATP13A5, ATP1A1,
ATP1A2, ATP1A3, ATP2A1, ATP2A2, ATP2A3, ATP2B1, ATP2B2, ATP2B4, ATP2C1, ATP2C2, ATP7A, ATP7B, ATP8A1, ATP8A2, ATP8B1, ATP8B2, ATP8B3, ATP8B4, ATP9A, ATP9B, ATRX, ATVR1, AURKB, AXL, BLK,
BLM, BLVRA, BMPR1A, BMPR1B, BMPR2, BMX, BRAF, BRSK1, BTAF1, BTK, BUB1, CAD, CAMK1, CAMK1D, CAMK1G, CAMK2A, CAMK2D, CAMK2G, CAMK4, CAMKK1, CAMKK2, CARNS1, CARS, CARS2, CASK,
CDC42BPA, CDC42BPB, CDC7, CDK1, CDK10, CDK12, CDK13, CDK14, CDK17, CDK18, CDK19, CDK2, CDK3, CDK5, CDK6, CDK7, CDK8, CDK9, CDKL1, CDKL2, CDKL5, CENPE, CFTR, CHD1, CHD1W,
CHD2, CHD4, CHD5, CHD6, CHD9, CHFR, CHST4, CIITA, CIT, CLK1, CLK2, CLK3, CLK4, CPS1, CRCP, CSF1R, CSK, CSNK1D, CSNK1E, CSNK1G2, CSNK2A1, DALRD3, DAPK1, DAPK2, DAPK3,
DARS, DARS2, DCLK1, DCLK2, DCLK3, DDX1, DDX10, DDX11, DDX17, DDX18, DDX19, DDX20, DDX21, DDX24, DDX25, DDX27, DDX28, DDX31, DDX3X, DDX4, DDX41, DDX42, DDX43, DDX46, DDX47,
DDX49, DDX5, DDX51, DDX52, DDX54, DDX55, DDX59, DDX6, DDX60, DHDH, DHX15, DHX29, DHX30, DHX32, DHX33, DHX34, DHX35, DHX36, DHX37, DHX38, DHX40, DHX57, DHX58, DHX8, DICER1,
DLG1, DLG2, DLG3, DLG5, DMC1, DSTYK, DYRK1A, DYRK3, EARS2, EGFR, EIF2AK1, EIF2AK2, EIF2AK3, EIF4A2, EP400, EPHA1, EPHA2, EPHA3, EPHA4, EPHA5, EPHA6, EPHA7, EPHA8, EPHB1, EPHB2,
EPHB3, EPHB6, EPRS, ERBB2, ERBB4, ERCC3, ERCC6, ERCC6L, ERCC6L2, EXOSC10, F1P137, FANCM, FARS2, FARSA, FARSB, FER, FES, FGFR1, FGFR2, FGFR3, FGFR4, FLT1, FLT3, FLT4, FRK,
FYN, GART, GARTL, GFOD1, GFOD2, GMPS, GRK2, GRK4, GRK5, GRK6, GRK7, GSG2, GSK3A, HCK, HELLS, HELQ, HFM1, HIPK1, HIPK2, HIPK3, IARS, IARS2, ICK, IFIH1, IGF1R,
IKBKE, IMPDH2, INO80, INSR, INSRR, IRAK4, ITK, ITPK1, JAK1, JAK2, JAK3, KALRN, KDR, KIF11, KIF12, KIF13A, KIF13B, KIF14, KIF15, KIF16B, KIF18A, KIF18B, KIF19, KIF1A, KIF1B,
KIF20A, KIF20AL, KIF20B, KIF21A, KIF21B, KIF23, KIF24, KIF25, KIF26A, KIF26B, KIF27, KIF28P, KIF2A, KIF2B, KIF2C, KIF3A, KIF3B, KIF3C, KIF4B, KIF5B, KIF5C, KIF6, KIF7, KIF9, KIFC1,
KIFC2, LARS, LARS2, LATS2, LCK, LMTK2, LOC100857512, LOC100858386, LOC101748706, LOC101750560, LOC101750690, LOC107049913, LOC107050721, LOC107050879, LOC107055388, LOC121108097, LOC423693, LOC426385, LOC427783, LOC770392, LRGUK, LRRK2, LTK, LYN, MAGI1,
MAGI2, MAGI3, MAK, MAP2K1, MAP2K2, MAP2K3, MAP2K4, MAP2K5, MAP2K6, MAP3K1, MAP3K14, MAP3K15, MAP3K19, MAP3K2, MAP3K3, MAP3K4, MAP3K5, MAP3K6, MAP3K7, MAP3K9, MAP4K3, MAP4K4, MAP4K5, MAPK11, MAPK12,
MAPK13, MAPK14, MAPK15, MAPKAPK2, MAPKAPK3, MARK1, MARK3, MATK, MCCC1, MELK, MERTK, MET, MKNK1, MKNK2, MLK4, MOK, MOS, MPP2, MPP3, MPP4, MPP5, MPP6, MPP7, MRPL39, MST1R,
MUSK, MYLK, MYLK2, MYLK3, MYLK4, MYLKSML, MYO18B, MYO3A, MYO3B, NARS, NARS2, NEK1, NEK10, NEK3, NEK4, NEK5, NEK6, NEK7, NIM1K, NLK, NLRC3, NLRC5, NLRP3, NLRX1, NOD1,
NRK, NT5C1A, NT5C1B, NT5E, NTRK1, NTRK2, NTRK3, NUAK1, NUAK2, OBSCN, ORC4, OXSR1, PAK1, PAK2, PAK3, PAK4, PAK5, PAK6, PASK, PCCA, PDGFRA, PDGFRB, PDIK1L, PDPK1, PHKG1,
PIKFYVE, PIM1, PIM3, PIP4K2A, PIP4K2B, PIP4K2C, PIP5K1A, PIP5K1B, PIP5K1C, PKN2, PKN3, PLK1, PLK2, PLK3, PLK4, POLA1, POLD1, POLE, POLQ, POLR2D, PRKAA1, PRKACA, PRKACB, PRKCA, PRKCB,
PRKCD, PRKCE, PRKCH, PRKCI, PRKCQ, PRKCZ, PRKD1, PRKD3, PRKG1, PRKG2, PRKX, PSKH1, PTK2, PTK2B, PTK6, QARS, RAD51, RAD54B, RAD54L, RAD54L2, RARS, RARS2, RECQL, RECQL5, RET,
REV3L, RIMKLB, RIPK4, RMI1, ROCK1, ROCK2, ROS1, RPS6KA1, RPS6KA2, RPS6KA3, RPS6KA6, RPS6KB1, RPS6KB2, RRM1, RTEL1, SARS1, SARS2, SBK2, SBK3, SETD6, SGK2, SGK3, SIK1, SIK2, SIK3,
SKIV2L, SKIV2L2, SLK, SMARCA1, SMARCA2, SMARCA4, SMARCA5, SMARCAD1, SMARCAL1, SNRK, SNRNP200, SPEG, SRPK1, SRPK2, STARD9, STK10, STK11, STK17A, STK24, STK25, STK26, STK3, STK32A, STK32B, STK32C,
STK35, STK36, STK38, STK38L, STK39, STK4, SUCLA2, SUCLG2, TAOK1, TAOK3, TAP1, TAP2, TARS, TARS2, TARSL2, TBK1, TDRD9, TEC, TEK, TESK1, TESK2, TGFBR1, TGFBR2L, TIE1, TJP1,
TJP2, TJP3, TLK1, TLK2, TNIK, TNK2, TNNI3K, TSSK3, TSSK6, TSSK6L, TTBK1, TTBK2, TTC4, TTF2, TTK, TWNK, TXK, TYK2, ULK1, ULK2, ULK3, VEGFRKDRL, VRK1, WARS, WEE1,
WEE2, WRN, YARS, YARS2, YTHDC2, ZAP70, ZRANB3

Identifier: GO:0000166
Parent terms: is a nucleoside phosphate binding; is a heterocyclic compound binding
Child terms with annotated genes: methyl-CpG binding (17); purine nucleotide binding (1510); pyrimidine nucleotide binding (1); cyclic nucleotide binding (22); ribonucleotide binding (1452); flavin adenine dinucleotide binding (75)
